# Bryostatin 1

Organism: Homo sapiens
Source: Probes & Drugs

Targets (9):
- CASP8 (caspase 8): inhibitor
- CCND1 (cyclin D1): inhibitor
- CD86 (CD86 molecule): inducer
- PRKCA (protein kinase C alpha): activator; biochemical pActivity 9.32
- PRKCD (protein kinase C delta): activator; biochemical pActivity 9.36; cellular pActivity 9.36
- PRKCE (protein kinase C epsilon): activator
- PRKD1 (protein kinase D1): activator
- PTGS2 (prostaglandin-endoperoxide synthase 2): inducer
- TNF (tumor necrosis factor): inducer
